Organism: Mus musculus (genes given as human orthologs)
Source: Harmonizome dataset Allen Brain Atlas Adult Mouse Brain Tissue Gene Expression Profiles
Set type: tissue
Association: gene-tissue associations by differential expression of gene across tissues
Measurement: gene expression by in situ hybridization

High expression (682):
TLL1 AMBN G6PC3 STAT6 TMEM127 AURKA ATP8B1 STK3 COLGALT1 FAM124B TUBB2A AP3S2 MRPL9 RHBDD1 CYP2S1 SLC22A23 SNRPD3 PDGFRL GOT2 SIRT4 WARS1 RPS6 SACK1D LYG1 HECW1
UBE2V2 ERC1 SPTLC2 FAF2 UAP1 WNT7B ZDHHC12 RBM27 CEP162 ALOX5 QPRT ST6GAL2 SIK3 MRPL22 LOC730159 IFNK SLURP1 C6orf15 RRAGB GFRAL SMTNL2 LRIT2 AGR3 BMP8A PCDHGA3
KRT16 CAPZA3 TCF25 MFSD12 MKKS KPNA1 NOXRED1 TYW3 NDUFC1 NSRP1 DNLZ SEMA4C VPS52 EEF1D GPHA2 OMD TMEM250 ELP3 TAS2R7 TMTC3 NDUFAF5 SLC4A3 SDAD1 TADA2B SLCO2A1
LRRC8C ORAI1 SEC24A SUPT16H USP54 TRIP11 C10orf88 MINDY1 FAN1 NAPG ZSCAN29 PRR9 RNF128 MAEA WDTC1 C9orf85 LYRM4 EIF2B3 DAPK3 DHDDS RAB30 CHAF1B PNKP RAMAC LTAP1
ABHD17A CCDC89 POU2AF3 ERMP1 APCS RPL6 SLC29A2 PRKRA NAPB CD72 PGM3 MEPE NOL7 MTRFR DIP2B PSMD5 TBX21 OR2T8 NSUN4 ZNF384 GALNTL5 PILRB KCNA3 SLC39A7 LOC101928991
A1BG FBXO3 PYCR3 DLST DNMBP TBC1D2B BPIFB4 TXNRD1 COQ7 ANKRD28 PARPBP DNA2 USP33 FAM78B NIPA1 EIF4G3 CDR2 DESI1 PALS1 BAP1 EMD WDR75 PREPL NUP133 BCL10
SGO2 MPND POLG FHIP2A CLEC4D RB1CC1 ZCCHC17 THOC5 ATP5MC1 WWOX NME5 WDR20 BOD1 SPAST METTL21C HECTD1 FTMT EMILIN3 ALDOA ZFYVE9 PDZD7 RAD50 CHRNA1 CANX TMBIM1
COQ6 MANBA PLP1 FNDC10 TMEM45A TMEM260 AICDA PHF7 INCENP PSMC6 PBDC1 RPS15A LRRC27 MRPL34 PSMD13 PARG FBXW2 TPPP2 BCAP31 ADIPOR2 PPIP5K2 PPCS GOLGB1 PCDHA2 MTMR4
DENND2C RAB29 COX14 NOL6 PGGHG ZNF454 ARHGAP44 RP1 SGPL1 UBAP1 ZMPSTE24 CD207 C1orf216 SERAC1 RAB20 CSTA LARP4 TRIM8 PSMD11 TMEM87A KBTBD3 CCNDBP1 ATAD3A MARK4 MRPL35
SLC25A5 BIN3 DIP2C ROPN1L KLHL34 CHAF1A S100A3 PTTG1 ZNF585A GKAP1 SLC35D2 CHCHD1 GRHPR GTPBP8 SPG7 PHF20 CSGALNACT2 TMEM231 OLA1 STX18 IL1RAPL2 DENND3 ZSWIM7 VDAC1 SLC25A17
NXPE3 MINPP1 INSL6 RAVER1 GASK1A PANK4 C9orf72 TRIM36 CEPT1 SEPTIN4 PEPD NDUFAB1 ALLC FGF19 SLC25A33 ODF4 NDUFAF2 RNF222 ZNF174 EPM2A DYNLT3 MRPS11 MTMR2 ZNF665 PDE7A
HARBI1 FGGY LAX1 NDUFB2 FNDC8 TAF1B HAPLN2 TFPI ABHD8 RNF224 NDUFB9 RPL4 PRORP SACK1H LCTL SLC27A2 JKAMP TAGLN3 DCP1B NDUFA1 TBXAS1 NODAL ATP2B3 MROH7 PCDHAC1
DOCK5 MRPL10 ZNF18 BRCC3 NUDT21 GATAD1 GPAT3 TSKU KIF13B GPR75 MDM4 PSEN1 SYNGR1 CHGA CHURC1 FDXACB1 SIRAL2 PDCD2 UTRN KRT84 HEXIM1 ITGAD ARMCX5 CCDC8 NACC1
C2CD2 LAD1 EMC4 COPS3 ISCA2 NANOG TBC1D9B SH3BGRL UQCRFS1 C18orf32 MRAP2 TMEM165 NR1H4 PHYKPL PGF ATP13A2 NDUFA6 JAM3 ATP8A2 IGF2R TPT1 CDH7 MMEL1 WEE1 YTHDC2
MED31 ZNF628 TMUB2 APOBR RIMKLA STBD1 TGFB1I1 SCIN M6PR RHOJ RNF166 TOM1L2 PLK1 PTGER1 IMPA1 MPHOSPH8 TSC22D3 NUDT22 ZNF786 SDF4 ACACA ELOVL1 PGP COX7B MOCS2
SHOX2 TAPT1 IHO1 MED8 ADAMTS7 AGAP3 PCMTD1 SNRPD2 VEPH1 XTBD1 SLC35E3 RTN4IP1 KIF23 THUMPD2 TMCC2 HOXB13 RMDN2 GLRB MUM1 TEDC2 GRSF1 ZNF180 PPP1R3F ACOT13 IDO1
ACADM DSC2 SELENOI AP1G1 SPCS1 HES2 MRPS7 TESK1 VSNL1 NACC2 TMEM106B KLF6 CHST2 CCDC138 YARS1 ANKRD34A PSENEN ELAPOR2 HGH1 CREBZF RCHY1 AVL9 PALB2 GAB2 GLCCI1
POLH CPTP XK ZFP2 CD1D REL CPAP MRPL46 RNF7 EEF1AKMT1 PLCZ1 PNMA5 GPR37 C1orf115 POT1 VSX2 SAG MGAT2 ABCC8 DSG4 SUCLG1 CDR2L B3GAT3 LGI3 MRPS9
GPCPD1 ATG16L1 TMED1 POLR1C LIN9 SALL3 HP LMOD2 SPEN SRP54 EIF3F RIPPLY2 SLC7A1 SLC39A9 ATP2C1 NPRL3 BIN1 HK1 TFF3 NDUFA7 SCEL DDX3X STXBP1 BMPR2 ZNF275
DCTN4 RASA2 LEPROTL1 CRYAB GALNT15 COL19A1 TSC22D2 ARFGEF2 TULP1 AP2M1 SPAG4 ORC3 CUL5 DCK MPC1 ZNF217 TTC1 RAF1 CEP72 SLC7A13 RASSF4 PHF12 ART3 PAIP2 MED12L
OPTN CHEK2 MED21 CDC42BPG TM2D2 HSP90AB1 APMAP CARD9 SIGLEC8 CDC16 CBLC NUBPL SAMD15 AGPAT3 ANKS6 MSS51 ANKRD52 RBBP5 HAPLN1 ANGPTL1 ZNF251 RHOA GPHN CLIC1 SCN8A
MIA3 SPTSSA NEU2 CARMIL2 ATG12 CEP192 C6orf47 NHLH1 ADAM23 DAP3 COPS5 CASC3 GAB1 CHCT1 ARID4B TJP3 PRMT7 AOC2 RASA1 MOB2 SLC25A27 ZFP69 RASSF6 DMBT1 DNAJC25
DDT MICU3 DDX1 HDAC4 FASTKD2 EFR3B OR2B11 CHRM2 FUT4 YPEL5 PCGF3 MARCHF5 AVPR2 MMACHC BCKDHB RPA2 LRRC49 DRC2 SEZ6L2 RLN3 TLR1 SLF1 TSSK3 ARRDC2 SCG3
KMT5A PHOSPHO2 TUBE1 UBLCP1 EVA1B AKR7A2 GTPBP3 NKRF FN3K NKPD1 RHBDD3 LOC100130301 ARHGDIG APOB USP8 NRF1 LPCAT1 YIF1A EMC10 CSTB ARHGEF11 NUDT11 USP49 CLASP2 AGRN
DISP1 TPO CCDC34 DERL3 RHPN1 USP39 ST3GAL3 ATXN2 SLC35B4 FANCD2OS UGCG LGMN H1-2 GPR179 TBATA IFT122 G6PD REG1A CLASP1 KCNJ16 ATG4B NEK9 ALDH1A3 FTO HGSNAT
TSPAN10 TLE6 KIF26B MSRB1 MSTO1 ENDOD1 FEZ1 MYRF MRGPRF NINL DNAJC1 CDAN1 EIF5A2 MT-ND3 KIF26A CCDC184 TSHB CALR3 BEND3 MCRIP1 CGNL1 DENND5A PEX13 CHCHD2 TNN
TNFSF13B ABCA2 CDH23 PSME4 OSBPL9 SCN7A GEM TTC39B CIMAP1D CACNG1 ATP6V0E2 PLAC8 STX16 SCNN1G RAD51 MCM8 DARS1 PDHX LCN9 NOP10 ZBTB21 TUBGCP3 DYNC1LI2 HS6ST3 TTC39A
UTP15 DAZAP2 TAFA5 SLCO3A1 COG5 CCDC61 ATP6V0A1

Low expression (512):
EYA1, MCOLN2, SEPTIN12, LUM, TINAGL1, TRAM1, TTC36, GRXCR1, ATF7IP2, HK2, MMP2, TM9SF1, ANPEP, RGMB, KCTD13, XRCC4, MAP3K14, ZNF467, RADX, CSF2RA, SULT1B1, CPED1, SOX30, SLC7A11, HLF,
SERINC4, CELF3, HRH3, SLC25A41, HNRNPA2B1, OLR1, TNFRSF1A, BICDL2, MAP10, POPDC1, LRRC8B, PRSS46P, PRKCG, HPD, ARL13B, TMEM196, PLXNB2, XKR4, PSMB8, KCNK5, THBD, NAT14, FMOD, XPA, PPP1R17,
ICOS, POLR2D, ATP4B, ALPK1, EXOC3L4, SCUBE3, PRDM16, SRRM4, DDIT4, POLR1F, NPY1R, SCGB1A1, TERB2, TMEM100, GATA2, SPMIP8, FREM1, LRG1, SLC44A4, LMO2, SSC5D, CIC, SLC16A7, EDARADD, PFKFB4,
LPAR2, TRIM31, MIMS2, DAB2, CACNA1G, ERLIN2, TMEM121B, TBPL1, PCSK5, FRS2, TMEM221, ITM2C, DPEP1, KY, ID4, NCKAP1L, LUC7L3, PLXND1, SPAG8, A4GNT, MS4A1, CSN3, SF3B3, TBCCD1, INPP5B,
CNBP, SDHAF2, SUZ12, THBS2, C1QTNF2, PELP1, BHLHA9, CYP7B1, PLXNC1, NPR3, C3orf70, PPDPF, MRPL33, COL1A1, RAP1B, AJAP1, EXPH5, FOXO1, TTPAL, GKN2, SLC19A3, FNDC3A, ZNF638, GUF1, CACNG3,
COL23A1, CYB561, ID2, AFAP1, CDC42SE1, CSPG4, LINGO3, HPGD, HORMAD2, RGS14, ETV4, PDYN, LOC728637, CCDC73, TES, TMEM132D, SIRPA, CDKL3, ATXN1, MOV10, PTPN2, PCDHGA9, HES5, UACA, HK3,
IL17RA, CITED2, KIAA0040, MVP, RIPOR2, CTXN1, BSPRY, MNMIP1, USP53, IQGAP3, LRCH4, MMD, GPR137C, SAXO2, NNAT, GNAI2, ETS2, ROBO2, CPXCR1, GALNT18, CORO1A, FRMPD2, ZCCHC24, TBC1D10A, SOX14,
CA5B, NCCRP1, NMI, GFRA2, PCDHGB3, CEP57L1, RAMP3, EPN2, PKIB, ACR, ZMAT1, KIRREL3, PALM, RPTN, KLHL6, ATP7A, CEP295NL, ASTN2, MST1R, CFAP90, C16orf46, EGR1, FOXC1, MS4A7, COL1A2,
TROAP, SPATC1, CBFB, CXCL17, PPM1M, FCGR2A, CA4, CD177, PRRG1, SNAI2, TRRAP, SASH1, DHX33, GNAI1, TARDBP, TSLIG3A, POR, IL18, PPP1R3C, HEBP1, TAS2R31, PIK3R6, SLCO2B1, ITGAL, PCDHGA6,
SARNP, TP53I11, NHLRC3, MAGI2, POP4, TDRD6, ZC3H12D, MOXD1, ICAM5, GPD2, SRA1, PCCA, CCDC82, DDX54, SERPING1, TMEM144, EGFL7, SPHKAP, XRCC1, ARHGAP45, CCDC181, MYOZ1, ITPKA, MMP1, ABR,
KCNH5, PKP1, MGAT5B, HTRA4, CLBA1, OR1Q1, WFDC2, IL2RA, MTMR12, SLC9B1, BMP2K, FCMR, ADGRB3, PWWP3B, PKD2, THAP1, OAS2, PSD3, TAOK1, GDPGP1, NPL, LCA5L, RORB, PCDHGA12, RAPGEFL1,
HOXB9, MALSU1, HPSE, BPTF, MMS19, KCNIP2, LTBR, PDE6A, SERPINB9, TNFAIP8, TIPE2, SLC15A2, TIPE1, KCNU1, VPS13B, FOXL1, RCOR2, IRF2BPL, CALB1, SRSF2, DNAJB5, TASOR, DRC5, PTPN13, FREM2,
CREB3L4, CENPK, SIGLEC10, COL9A2, SORCS2, PLA2G10, LRRC58, PTGIR, HTRA3, IFRD1, ZBTB37, NR3C1, AREG, NID2, ZNF711, SP110, CPSF4, KCNMB1, MEF2C, OR6B1, CHN2, PIGS, E2F7, DDO, LAMC3,
PRKCQ, AP4S1, GRIK3, CENPE, MOB3C, SLAMF6, ZGPAT, SLITRK5, FADS2, PDXP, RALY, INO80, ACBD7, COL4A1, LAMC1, DOCK2, KLRG2, RPA3, TNIK, LRRN2, HAND1, TMEM267, H2AC25, ZNF335, CRHR2,
STAC, ZFYVE1, CABP5, PACS1, EID1, TMEM116, OSBPL11, TREM2, TREX2, H2AC4, TAC1, PIK3R1, WDR82, BCAR3, SYT10, TIMP3, CDX1, SRSF10, CCDC122, ST8SIA6, ARPC5L, IL17A, TUBAL3, GPR63, JMJD6,
EXOC3L2, C9orf78, TOM1L1, KLF8, ASGR2, GDNF, MAN2C1, SPATA46, ARHGEF18, TLCD4, LITAF, CD200R1L, MPIG6B, CDHR5, PRND, ZDHHC24, USP30, ABHD16B, MEF2A, SRGAP1, RGS9, MFAP5, ABCA9, PDS5B, FAM131A,
SGMS2, RBM46, LSM2, SH3TC2, AMOTL2, TTC28, F11R, EFNA1, CLK4, NCF2, DDX5, SRD5A2, RAB5B, PRR3, CMKLR1, FIZ1, SYNGAP1, MUC20, BAIAP2L1, TIAL1, ORAI3, HMGCR, ERC2, BAG4, IL31RA,
MACC1, PCDH20, THYN1, SLC25A45, HHEX, SPIN4, RYBP, CNNM4, ENG, CBLN1, TNXB, PPP1R9B, MED25, SLC23A1, PDLIM4, PARP2, NWD2, POGK, DRP2, KMO, EPOR, SLC27A1, MTM1, PCK2, MRTFB,
MPP7, SUN1, ISLR, OR10P1, PUM2, HEY2, ATP2B1, BAZ1B, TCP11L2, IL18R1, MMP28, FYRD1, HDAC9, KRT4, GALR3, GALK1, LPAR4, ERRFI1, APOA1, PCGF2, C15orf40, FAM220A, SMARCAL1, AKR1C4, VEGFC,
IL17RD, C1orf53, LRRC2, RNF25, NUP35, CYP20A1, TMEM86A, GCK, MPP2, BKGD, CDK13, FOSB, SLC28A1, DISP3, TMEM212, ARHGDIB, PRR23A, SERPINA6, CCDC13, MSTN, CA12, SH2D6, RAB17, RSPH4A, PCSK1,
PITX2, PTPRK, PAQR6, PGPEP1, RAG1, PPP2R1B, SPRN, STAT5B, NDNF, MTX1, MBOAT2, EPC1

Set: r4 part of pontine raphe cell population
